Organism: Mus musculus
Source: miEAA, miRPathDB GO Biological process mature

microRNAs (7):
mmu-miR-1983 mmu-miR-1b-3p mmu-miR-3097-5p mmu-miR-3964 mmu-miR-412-3p mmu-miR-471-3p mmu-miR-501-5p

microRNA set: import into cell
